# SU-DHL-16

Organism: Homo sapiens
Source: Harmonizome dataset Sanger Dependency Map Cancer Cell Line Proteomics
Set type: cell line
Association: gene-cell line associations by differential expression of genes across cell lines
Measurement: protein expression by mass spectrometry

cell line derived from B-Cell Non-Hodgkin's Lymphoma Metastasis (Cell Model Passports, SIDM00404)

Higher abundance (99):
- ACAP2 (ArfGAP with coiled-coil, ankyrin repeat and PH domains 2)
- AK1 (adenylate kinase 1)
- AKAP7 (A-kinase anchoring protein 7)
- APBB1IP (amyloid beta precursor protein binding family B member 1 interacting protein)
- APOB (apolipoprotein B)
- APOE (apolipoprotein E)
- APOM (apolipoprotein M)
- ASMTL (acetylserotonin O-methyltransferase like)
- BAIAP2 (BAR/IMD domain containing adaptor protein 2)
- BLM (BLM RecQ like helicase)
- BPNT1 (3'(2'), 5'-bisphosphate nucleotidase 1)
- BRI3BP (BRI3 binding protein)
- BRK1 (BRICK1 subunit of SCAR/WAVE actin nucleating complex)
- C5orf24 (chromosome 5 open reading frame 24)
- CAMK2D (calcium/calmodulin dependent protein kinase II delta)
- CSK (C-terminal Src kinase)
- CUL4B (cullin 4B)
- CXorf38 (chromosome X open reading frame 38)
- CYFIP2 (cytoplasmic FMR1 interacting protein 2)
- DCUN1D5 (defective in cullin neddylation 1 domain containing 5)
- DESI1 (desumoylating isopeptidase 1)
- DNAJB2 (DnaJ heat shock protein family (Hsp40) member B2)
- DRG2 (developmentally regulated GTP binding protein 2)
- ECT2 (epithelial cell transforming 2)
- EEPD1 (endonuclease/exonuclease/phosphatase family domain containing 1)
- EHD1 (EH domain containing 1)
- EMC6 (ER membrane protein complex subunit 6)
- EPS15L1 (epidermal growth factor receptor pathway substrate 15 like 1)
- F5 (coagulation factor V)
- FCRLA (Fc receptor like A)
- GABARAPL2 (GABA type A receptor associated protein like 2)
- GCA (grancalcin)
- GGA2 (golgi associated, gamma adaptin ear containing, ARF binding protein 2)
- GRB2 (growth factor receptor bound protein 2)
- GRHPR (glyoxylate and hydroxypyruvate reductase)
- HDAC1 (histone deacetylase 1)
- HDDC2 (HD domain containing 2)
- HSD17B10 (hydroxysteroid 17-beta dehydrogenase 10)
- HSPA14 (heat shock protein family A (Hsp70) member 14)
- HSPG2 (heparan sulfate proteoglycan 2)
- HTATSF1 (HIV-1 Tat specific factor 1)
- IDI1 (isopentenyl-diphosphate delta isomerase 1)
- IGBP1 (immunoglobulin binding protein 1)
- IGHG1 (immunoglobulin heavy constant gamma 1 (G1m marker))
- IRAK4 (interleukin 1 receptor associated kinase 4)
- ITIH2 (inter-alpha-trypsin inhibitor heavy chain 2)
- LPXN (leupaxin)
- LSG1 (large 60S subunit nuclear export GTPase 1)
- MAP2K1 (mitogen-activated protein kinase kinase 1)
- MAP3K3 (mitogen-activated protein kinase kinase kinase 3)
- MAPK3 (mitogen-activated protein kinase 3)
- MAPRE2 (microtubule associated protein RP/EB family member 2)
- MGMT (O-6-methylguanine-DNA methyltransferase)
- MROH2B (maestro heat like repeat family member 2B)
- MVD (mevalonate diphosphate decarboxylase)
- NFKB1 (nuclear factor kappa B subunit 1)
- NGLY1 (N-glycanase 1)
- NPR2 (natriuretic peptide receptor 2)
- NTF3 (neurotrophin 3)
- OSBPL8 (oxysterol binding protein like 8)
- OSTF1 (osteoclast stimulating factor 1)
- PBDC1 (polysaccharide biosynthesis domain containing 1)
- PFKM (phosphofructokinase, muscle)
- PHF6 (PHD finger protein 6)
- PIN4 (peptidylprolyl cis/trans isomerase, NIMA-interacting 4)
- PKIG (cAMP-dependent protein kinase inhibitor gamma)
- PLEKHF2 (pleckstrin homology and FYVE domain containing 2)
- PLS3 (plastin 3)
- POLR2B (RNA polymerase II subunit B)
- PRKCD (protein kinase C delta)
- PRKRA (protein activator of interferon induced protein kinase EIF2AK2)
- PRPSAP2 (phosphoribosyl pyrophosphate synthetase associated protein 2)
- PSMD14 (proteasome 26S subunit, non-ATPase 14)
- PSMD3 (proteasome 26S subunit, non-ATPase 3)
- PSMD7 (proteasome 26S subunit, non-ATPase 7)
- PSMD8 (proteasome 26S subunit, non-ATPase 8)
- PTPRF (protein tyrosine phosphatase receptor type F)
- RAB3GAP1 (RAB3 GTPase activating protein catalytic subunit 1)
- RAB3GAP2 (RAB3 GTPase activating non-catalytic protein subunit 2)
- RAD54L2 (RAD54 like 2)
- REL (REL proto-oncogene, NF-kB subunit)
- RFTN1 (raftlin, lipid raft linker 1)
- RPIA (ribose 5-phosphate isomerase A)
- RPS6KA3 (ribosomal protein S6 kinase A3)
- RPS9 (ribosomal protein S9)
- SERPIND1 (serpin family D member 1)
- SH3BGRL (SH3 domain binding glutamate rich protein like)
- SH3GLB1 (SH3 domain containing GRB2 like, endophilin B1)
- STK38L (serine/threonine kinase 38 like)
- STK4 (serine/threonine kinase 4)
- SWAP70 (switching B cell complex subunit SWAP70)
- SYK (spleen associated tyrosine kinase)
- SYNGR2 (synaptogyrin 2)
- TBCC (tubulin folding cofactor C)
- TFAM (transcription factor A, mitochondrial)
- TRAPPC1 (trafficking protein particle complex subunit 1)
- UBQLN2 (ubiquilin 2)
- UBR5 (ubiquitin protein ligase E3 component n-recognin 5)
- VTN (vitronectin)

Lower abundance (99):
CKAP2L GALNT2 CHD1 SPPL2A NUP153 CUL4A SMTN LMNB1 SEC24D DIDO1 VEZF1 PRDX2 GPAA1 GLG1 SDF4 STAT3 ATL3 ARHGEF12 MRPL33 HARS2 SERPINH1 GNAS PHF2 MRPL34 MPZL1
YTHDF3 CKAP4 GRAMD1C SPTAN1 ECE1 CTNND1 SLU7 MBLAC2 FILIP1L PHF14 SHC1 PON2 FLNA LIN7C COA7 HECTD1 SARS2 MTR ACADVL LMNA TMEM59 CTNND2 ZBTB7A GADD45GIP1 PDLIM1
GALE CTBP2 ERAL1 XPO5 SVIP MARCKS H2AC3P IGF1R PAPOLG TOR1AIP2 RAD51AP1 NCOA6 SAFB2 TMEM165 PLCB3 CTNNA1 GNB1 DDX56 STIM1 MAPK13 NUMBL FAHD1 ATPAF2 DOCK10 COL5A2
CPD LOC105377329 NDRG3 DSTN EPDR1 PIAS1 CLPB CRACR2B PWP1 SPOUT1 MRPL32 FGFRL1 PTGES2 COL7A1 GET4 SRPK2 GPC6 FSCN1 SCARA5 CPOX DRD2 GLB1 XPO4 DNASE2

Link: https://cellmodelpassports.sanger.ac.uk/passports/SIDM00404
